Organism: Mus musculus
Source: MSigDB 2026.2.Mm, Mammalian Phenotype Ontology

Members (28):
- Rxfp2 (relaxin/insulin-like family peptide receptor 2)
- Fndc3b (fibronectin type III domain containing 3B)
- Nt5e (5' nucleotidase, ecto)
- Sbf1 (SET binding factor 1)
- Naa38 (N(alpha)-acetyltransferase 38, NatC auxiliary subunit)
- Htr3a (5-hydroxytryptamine (serotonin) receptor 3A)
- Lmln (leishmanolysin-like (metallopeptidase M8 family))
- Gnptab (N-acetylglucosamine-1-phosphate transferase, alpha and beta subunits)
- Spata46 (spermatogenesis associated 46)
- Spz1 (spermatogenic leucine zipper 1)
- Mocs2 (molybdenum cofactor synthesis 2)
- Chd5 (chromodomain helicase DNA binding protein 5)
- Slc3a1 (solute carrier family 3, member 1)
- Chsy1 (chondroitin sulfate synthase 1)
- Trappc1 (trafficking protein particle complex 1)
- Cwc22 (CWC22 spliceosome-associated protein)
- Rnase11 (ribonuclease, RNase A family, 11 (non-active))
- Ttc1 (tetratricopeptide repeat domain 1)
- Plscr4 (phospholipid scramblase 4)
- Khsrp (KH-type splicing regulatory protein)
- Erf (Ets2 repressor factor)
- Tnfrsf11b (tumor necrosis factor receptor superfamily, member 11b (osteoprotegerin))
- Gstk1 (glutathione S-transferase kappa 1)
- Maf (MAF bZIP transcription factor)
- Pdzk1ip1 (PDZK1 interacting protein 1)
- Ccnb1 (cyclin B1)
- Lrrtm2 (leucine rich repeat transmembrane neuronal 2)
- Abhd17c (abhydrolase domain containing 17C)

Gene list: MP_URINARY_BLADDER_OBSTRUCTION
any impediment or blockage of the musculomembranous elastic bag serving as a storage place for urine
Exact source: MP:0009552
